# PMC6567815 F3

Organism: Homo sapiens
Source: Enrichr library PFOCR Pathways 2023
Set type: genes read from a pathway figure of a published paper
Resource: https://pfocr.wikipathways.org/

Genes (11):
ACSS2 FAS ACLY GAPDH PCX GAPDH-PS15 ACSS1 GAPDHS PC SIRT1 SIRT3

Study: PMC6567815
